Organism: Mus musculus
Source: miEAA, GO Annotations indirect mature

microRNAs (38):
mmu-miR-17-3p, mmu-miR-324-3p, mmu-miR-93-5p, mmu-miR-743b-3p, mmu-miR-34a-3p, mmu-miR-15a-5p, mmu-miR-1983, mmu-miR-362-5p, mmu-miR-381-3p, mmu-miR-499-5p, mmu-miR-466i-3p, mmu-miR-146a-5p, mmu-miR-150-5p, mmu-miR-20a-5p, mmu-miR-743a-3p, mmu-miR-124-3p, mmu-miR-539-3p, mmu-miR-126a-3p, mmu-miR-541-5p, mmu-miR-329-3p, mmu-miR-136-5p, mmu-miR-29b-3p, mmu-miR-146b-5p, mmu-miR-16-5p, mmu-miR-412-3p,
mmu-miR-3072-3p, mmu-miR-34c-5p, mmu-miR-146a-3p, mmu-miR-362-3p, mmu-miR-106a-5p, mmu-miR-466f-3p, mmu-miR-34a-5p, mmu-miR-20b-5p, mmu-miR-340-5p, mmu-miR-758-3p, mmu-miR-139-5p, mmu-miR-380-3p, mmu-miR-17-5p

microRNA set: negative regulation of cell-cell adhesion mediated by cadherin (GO:2000048)
